Organism: Homo sapiens
Source: BloodGen3 blood transcription modules
Method: co-expression across 16 blood transcriptome conditions

Genes (23):
LOC643011 RC3H2 TMOD3 PPP4R3A ARID4B AGO2 DGKD LOC441155 PSMD12 LOC647834 ITPR2 LOC648907 ARID4A HS.412918 HS.572642 MBP MIAT TSC1 ZNF626 SLC71A2 CEP83 BAGE5 FBXW7

Module: M16.89
Module aggregate: A30
